Organism: Saccharomyces cerevisiae
Source: ChIP-Atlas target genes
Method: ChIP-seq peaks within 1 kb of the transcription start site, averaged over public experiments; at most 1,000 genes are listed

Genes ranked by mean peak score (1000):
YFL068W, YER190C-B, YNR077C, YBL111C, YML133C, YHL049C, YER189W, YRF1-8, YRF1-5, YRF1-1, YRF1-7, YRF1-6, YRF1-3, YPR202W, YFL064C, YLR462W, YEL075C, YLL066W-B, YOL166W-A, YCR108C, YLR162W, RRT15, YLR161W, YLR159W, YLR156W,
YHR218W, YJL047C-A, UBX6, RPL1B, RPL1A, MRM2, RPS27A, RPS12, PTR3, CDC14, RPL40B, MLP1, VPS73, RPL28, RPL27A, RPS9A, MOT1, PCL10, RPL18A, SOP4, RPS14B, RPS13, AIM7, RPL8A, RPL7A,
SEC59, SEC10, RPS31, RPL36B, RPL9B, RPL37A, RPL21A, RPL41A, RPS1A, RPL5, COX11, RPL17A, RPS30A, RPL43A, PUF2, YPR158C-C, YPR137C-A, YPL257W-B, YPL257W-A, YOL103W-B, YOL103W-A, YML040W, YML039W, YLR256W-A, YLR227W-A,
YLR157C-B, YLR157C-A, YJR027W, YJR026W, YGR038C-A, YGR027W-A, YER138C, YER137C-A, YDR365W-A, YDR261C-C, YAR010C, RPS27B, ECM12, RPL10, FMP25, BUD20, TOS4, EMG1, RPS3, NPL3, CYM1, UGO1, RPL27B, YHL015W-A, RPS20,
LYS9, YER138W-A, YML6, RPS17A, RPA34, RPS11A, MMS2, MF(ALPHA)2, YNL162W-A, RPS22B, RPL42A, RTA1, RPS0A, SEN2, YBL028C, RPL19B, RPL12B, RPL22B, RPL32, ROX3, YDR042C, RPS6B, RPS6A, YGL188C-A, RPS26A,
AAR2, YDR261C-D, YLR159C-A, YLR157C-C, YLR156C-A, YLR154C-H, TEM1, RPS1B, RPS11B, FMP23, GOT1, AAT2, VRP1, RPP0, RPL16B, RPL12A, RPS26B, COM2, RPS29A, RPS23B, NAT3, RPL40A, MLP2, RPS8B, AST2,
RPL19A, AAC3, TSR1, RPS29B, RPS8A, RPL16A, RPL11B, MRP13, YMR230W-A, RPS10B, RPL6A, RPL33A, NVJ2, ASR1, STF1, RPP1B, RPL2B, SLX8, RPL23B, RPL35B, RPL35A, RPS7A, RPL3, SRF1, RPL41B,
YIL134C-A, VHS2, FLX1, RPL36A, UBA1, TRP3, TKL2, TEF2, TEF1, YLR406C-A, RPL31B, RPL13A, RPL22A, REH1, BMT6, RPS2, RIA1, MON1, RPS24A, RPL37B, PLM2, RPL14B, RPS9B, RPL23A, RAD50,
NTC20, NRD1, YDJ1, MTQ1, ROT2, OM14, YOR292C, RPS10A, RPS14A, YLR030W, RPL15A, RPL30, RPL24A, RPS19B, YPL199C, RPL7B, MOB2, YLR287C, RPL14A, YMR242W-A, RPL20A, RPS15, RPP2A, TKL1, YBL071C-B,
KTI11, SER1, RPS30B, FYV12, GAG1, RPS4B, OLA1, MNL1, RPS16A, RPL42B, RPL13B, BBC1, RPS0B, FRE8, RPS17B, ADA2, HEM4, RPL20B, YGL235W, MTO1, ADE57, SLA1, PDR3, LDB7, YTM1,
FSF1, RPS24B, DFR1, PPH21, RPL26A, RGM1, RPL4A, YGR117C, RPS23A, RPL17B, ATG27, YGK3, RPL25, CHS7, YOR293C-A, SNQ2, PEP5, COX4, TPO1, GLC7, TRS31, RXT3, RPL31A, RPL11A, PRE2,
RRT5, RPL29, QCR6, RPS19A, CGR1, RPL9A, YOL038C-A, RPL43B, RPS22A, RPL39, RPL24B, CMC4, CAF20, PDR5, YFR018C, FAB1, YLR326W, RPL38, SRO9, NOP12, GFD2, RGT1, YJR146W, RPS4A, VMA6,
RPL6B, TIM21, RPL33B, RPL26B, YJR028W, ARL1, ARF2, ARF1, DUR3, UTP6, RPS18A, RPS7B, MRPL24, RPS21B, MTC7, LCB3, HYP2, ASC1, SYO1, NOC4, ASN1, POP6, USE1, TRM11, MSI1,
HRP1, TDA3, CSM2, RTN1, RPS5, PRP8, LYS4, HIT1, ARF3, HIS4, HHT2, HHF2, VMA10, MSC7, BCD1, YHR140W, RPL34B, MMF1, YDR194W-A, SRP1, REF2, MSS116, YJR029W, YGR027W-B, RPS16B,
PDR15, ECM11, RPN5, NOP14, RPL21B, STT3, RPT5, RPO31, PIB2, MBF1, GIS2, BUD7, YDR524C-B, SNA2, AGE1, DCD1, CRP1, YMR247W-A, RKR1, YPR127W, YIL060W, SNP1, MET17, NAB3, COA2,
HMO1, ARG82, HMS2, RIM20, NUP116, CSM3, TOM71, RPB2, DMA1, COX23, ALG13, TIF5, PFY1, SPC24, SSB1, CCT8, CUP1-2, CUP1-1, TFA2, RPL2A, YDR034C-D, YDR034C-C, YEF3, RPS25B, SSM4,
RPS25A, RPL34A, HMF1, ILV5, CDC33, ATG33, YOR192C-B, DRS2, YKT6, YML054C-A, PKP1, GVP36, YLR264C-A, RPS28B, STE7, PMA2, EGD1, DHH1, VPS55, TIF2, TIF1, RBG1, FUN12, EFT2, EFT1,
DSC3, ATO3, YLR154C-G, YJL136W-A, RPN9, RPS18B, RPN8, GPN2, NSR1, CAF40, TAR1, RAD52, NDC1, SDH9, SUI2, SSN8, SSE1, CRM1, SYH1, SGT2, MSD1, SSA1, ERD2, EFB1, YOR192C-C,
TEF4, RRP14, UTR5, ANP1, YTA7, TIF3, RPL4B, MMS1, HUA1, CCW12, TDH3, NUP2, CYS3, SWT1, RPS28A, GLN4, PRT1, ERO1, RBP95, NIP1, YDR476C, WHI3, SNF1, PCL8, MDM20,
BRX1, YHR173C, TAH11, SSC1, ENO2, ENO1, SSB2, MER1, TOS2, SDT1, PET54, YPT1, TUB4, TUB3, TUB2, TUB1, YHR054C, RPP1A, SPC2, IMD4, YLR410W-B, YLR410W-A, YGR161W-B, YFL002W-A, YCL019W,
SMC5, SUI1, SLA2, CWC25, RFT1, PIM1, HAP3, YDR210W-B, YGR161W-A, YFL002W-B, YCL020W, THR4, SSA2, POM33, YBR096W, VPS15, RXT2, RPT4, GCD1, ACT1, YNL054W-A, PRE6, PAD1, RML2, RPT2,
PRE3, OST1, YPR158C-D, TAF3, SEC31, RPL8B, RET3, MET14, KRE6, DLD3, ASF2, RSM19, MRPS12, DBP6, RPN2, TSC13, NOP1, VMA4, TOM40, SUP45, SRP72, RRT6, MRS2, MIR1, MIP1,
ERG2, BNA2, AUR1, YDR261W-A, RPP2B, RHB1, YHS7, UTP25, UFD4, SMX3, SEC23, RRP43, RBK1, PRP22, PRE1, MRT4, ICE2, FUR1, DPM1, MSH4, YCS4, SNX4, STE23, LDB18, KIN2,
IOC2, FRE6, ECM19, COF1, CCW14, SEC72, GSP1, ATP14, CTR3, SET4, HSC82, YGL204C, UBP6, YDL186W, VMA1, PTA1, ERV46, CLN3, YPR137C-B, YLR227W-B, YKL068W-A, YDR365W-B, UMP1, TRM82, SWD3,
SMY2, SKI2, SEC13, SEC1, SAH1, RPO26, PZF1, PUP1, PTC6, PET123, PAT1, MET10, HOG1, ERG28, YDR261W-B, YOR192C-A, PEX27, VMA3, SNU13, NOG2, ESF2, VID30, RRP9, GID11, UBI4,
STM1, SPT15, SCC4, RUB1, RPN1, POP3, PAN1, MGR1, HCH1, ENT4, CLG1, RPL18B, PRE4, ZPR1, YTH1, YPL060C-A, YJL114W, YHL009W-B, YHL009W-A, YGR210C, YAP3, SPE2, SCM3, SCJ1, RPO21,
RPN7, QCR9, PHS1, MRPL49, ISU1, GPM1, GIP3, GAL11, BCK1, ADH1, PRE7, FUI1, HST3, AHC1, YDR210W-A, CPP2, URA2, TFA1, SSL2, RPT6, RPA49, MSC3, MAE1, GAR1, CPR6,
COA4, CCT2, SHS1, SEC53, OTU1, GCS1, RSF2, IES3, FCF2, YNK1, PDS5, OST5, MTC3, MIC19, DCV1, SCO1, CSG2, YAR1, UTP9, SUI3, STN1, SEC17, RAD4, PTH1, PMP2,
PIN4, PDC2, NVJ1, NSA2, LEU1, LCP5, GTT3, GPI16, GCG1, ERG9, DBP9, BAP2, RPN12, RET2, NAB2, GPG1, VMA2, VAB2, CTR2, IES6, GLY1, JID1, ARO7, YEL025C, VID24,
SIS1, SEC3, RIP1, NTF2, MIA40, LST8, HTS1, GTO1, CYS4, ARP7, YPR158W-B, YPR158W-A, YOR142W-A, YMR051C, YML045W-A, YML045W, YGR161C-C, YER159C-A, YDR316W-B, YDR316W-A, YDR098C-A, YCL021W-A, YBR012W-A, SAR1, TEN1,
PSH1, PRE9, PAC1, LSB1, INP2, GIS4, CBC2, VTC1, TDA2, LEU2, IMD2, HIS3, DED1, XRN1, SRP54, RRB1, RPN4, PMR1, NUP49, NUP188, JLP2, HTB2, HTB1, HTA2, CUP2,
CAC2, SHP1, SEC4, MGE1, CMC2, SPT5, RAD33, MCM3, UPA1, BGL2, APA1, RPN3, VBA2, TRM732, TIF11, SNC1, SLM4, SEC26, RIM15, PGC1, NOC2, LCB5, HSP60, HRR25, HHT1,
HHF1, HAC1, GIP4, GEP3, ECM33, DRE2, COX5A, COX14, COG5, CKI1, ADK1, PTH2, PTC3, YVC1, TCB1, PEX1, MNN1, TUP1, CSM1, YPI1, YOL097W-A, YML119W, YME1, YBR284W, TAF6,
SSH1, RSE1, RPN11, PUP2, PSA1, PRE8, POM152, PAB1, NSA1, NHP2, NEW1, NDI1, GSF2, GLE1, GIC2, GDH2, GCN4, EAF3, CYT1, CWC2, BEM3, ALG5, SIS2, AIM29, SPF1,
VMA9, STP22, LDB16, YPQ1, YGR266W, YDL144C, KTA1, YCL048W-A, YCK3, UBX4, UBC9, UBC5, TAD2, SPO21, SOH1, SCS3, RSM28, RPT3, RAD51, PUP3, MZM1, MES1, MAK21, KAR2, GLO3,
GET1, DOC1, DMC1, CWC23, CSE1, CKB1, CCT7, CCT4, AVO2, AIM11, YKR041W, SAT4, PHM8, PER33, ARB1, YIL102C, SUA5, SPO74, MNT3, CUE5, APS3, YJR115W, YDL007C-A, TDA4, KEX1,
FPR4, ARO8, ODC2, MCT1, YDR338C, RSC4, MRPL13, MEH1, FCF1, YPR170W-B, YNR021W, YNL208W, YIP1, YCH1, URA5, URA3, TIM9, TAF9, SVF1, SPO23, SEC14, RNA1, RIO2, RBG2, PML39,
PCT1, MUP1, MRP1, EBP2, CTF18, CDC24, CAB3, BSP1, BCH1, ATP23, ARO4, ADE3, YER134C, GDI1, SCL1, RRP7, PAA1, MPO1, RLP7, DOM34, RPA12, NTA1, CCT5, YSY6, YRM1,
YIF1, YER039C-A, YAP1, VTC2, UTP18, UPF3, UBC8, UBC4, UBC12, UBC11, TYS1, TOS1, TFG1, SLT2, SET5, ROM2, POL2, NOP15, MRPL8, MLS1, LOS1, LDB19, LCB4, LAS21, HVG1,
HIS1, GLN3, EXO5, ERG6, ENV11, DLS1, DCP2, COG6, COA3, BAT1, ARC18, AHA1, YGR038C-B, YDR098C-B, TMC1, PMU1, PGM2, PGM1, MIM1, MDM38, LAG2, EMP24, TSA1, TIM10, FBP1

Factor: TAF4 (Taf4p)
